Organism: Homo sapiens
Source: Probes & Drugs

Targets (5):
- ALDH1A1 (aldehyde dehydrogenase 1 family member A1): biochemical pActivity 4.5
- HPGD (15-hydroxyprostaglandin dehydrogenase): biochemical pActivity 4.55
- IMPA1 (inositol monophosphatase 1): biochemical pActivity 4.55
- MAPT (microtubule associated protein tau): biochemical pActivity 5.3
- NPSR1 (neuropeptide S receptor 1): biochemical pActivity 5.0

Compound: WAY-222764
